Organism: Homo sapiens
Source: Harmonizome dataset HMDB Metabolites of Enzymes
Set type: metabolite
Association: protein-metabolite associations by manual literature curation
Measurement: association by literature curation

Genes (43):
- B3GALT4 (beta-1,3-galactosyltransferase 4)
- B3GALT5 (beta-1,3-galactosyltransferase 5)
- B3GNT5 (UDP-GlcNAc:betaGal beta-1,3-N-acetylglucosaminyltransferase 5)
- CD1A (CD1a molecule)
- CD1B (CD1b molecule)
- CD1C (CD1c molecule)
- CD1D (CD1d molecule)
- CD1E (CD1e molecule)
- CPTP (ceramide-1-phosphate transfer protein)
- GBA2 (glucosylceramidase beta 2)
- GBGT1 (globoside alpha-1,3-N-acetylgalactosaminyltransferase 1 (FORS blood group))
- GLTP (glycolipid transfer protein)
- GLTPD2 (glycolipid transfer protein domain containing 2)
- GM2A (ganglioside GM2 activator)
- GPAA1 (glycosylphosphatidylinositol anchor attachment 1)
- LBP (lipopolysaccharide binding protein)
- NEU3 (neuraminidase 3)
- NPC2 (NPC intracellular cholesterol transporter 2)
- PIGA (phosphatidylinositol glycan anchor biosynthesis class A)
- PIGB (phosphatidylinositol glycan anchor biosynthesis class B)
- PIGC (phosphatidylinositol glycan anchor biosynthesis class C)
- PIGF (phosphatidylinositol glycan anchor biosynthesis class F)
- PIGG (phosphatidylinositol glycan anchor biosynthesis class G (EMM blood group))
- PIGH (phosphatidylinositol glycan anchor biosynthesis class H)
- PIGK (phosphatidylinositol glycan anchor biosynthesis class K)
- PIGL (phosphatidylinositol glycan anchor biosynthesis class L)
- PIGM (phosphatidylinositol glycan anchor biosynthesis class M)
- PIGN (phosphatidylinositol glycan anchor biosynthesis class N)
- PIGO (phosphatidylinositol glycan anchor biosynthesis class O)
- PIGP (phosphatidylinositol glycan anchor biosynthesis class P)
- PIGQ (phosphatidylinositol glycan anchor biosynthesis class Q)
- PIGS (phosphatidylinositol glycan anchor biosynthesis class S)
- PIGT (phosphatidylinositol glycan anchor biosynthesis class T)
- PIGU (phosphatidylinositol glycan anchor biosynthesis class U)
- PIGV (phosphatidylinositol glycan anchor biosynthesis class V)
- PIGW (phosphatidylinositol glycan anchor biosynthesis class W)
- PIGX (phosphatidylinositol glycan anchor biosynthesis class X)
- PIGY (phosphatidylinositol glycan anchor biosynthesis class Y)
- PIGZ (phosphatidylinositol glycan anchor biosynthesis class Z (Gwada blood group))
- PLEKHA8 (pleckstrin homology domain containing A8)
- PLEKHA8P1 (pleckstrin homology domain containing A8 pseudogene 1)
- ST3GAL5 (ST3 beta-galactoside alpha-2,3-sialyltransferase 5)
- ST8SIA1 (ST8 alpha-N-acetyl-neuraminide alpha-2,8-sialyltransferase 1)

Gene set: Ganglioside GM1 (d18:0/18:1(11Z))
Link: http://www.hmdb.ca/metabolites/HMDB11879
